Gene set: Adult Lymphoblastic Lymphoma
Species: Homo sapiens
Database: Harmonizome dataset DisGeNET Gene-Disease Associations
Link: https://www.disgenet.org/browser/0/1/0/C0278721
Set type: disease
Association: gene-disease associations curated from genetic association studies
Measurement: genetic association by data aggregation from genome-wide association and other genetic association studies

Genes (77):
- FIP1L1 (factor interacting with PAPOLA and CPSF1)
- POMC (proopiomelanocortin)
- NFATC2 (nuclear factor of activated T cells 2)
- TNF (tumor necrosis factor)
- IDUA (alpha-L-iduronidase)
- TAL1 (TAL bHLH transcription factor 1, erythroid differentiation factor)
- LAMP1 (lysosome associated membrane protein 1)
- PDGFRB (platelet derived growth factor receptor beta)
- SLC19A1 (solute carrier family 19 member 1)
- SLC7A5 (solute carrier family 7 member 5)
- PTEN (phosphatase and tensin homolog)
- CD19 (CD19 molecule)
- VAV1 (vav guanine nucleotide exchange factor 1)
- ARHGAP24 (Rho GTPase activating protein 24)
- FBXW7 (F-box and WD repeat domain containing 7)
- AIFM2 (AIF family member 2, ferroptosis suppressor)
- CDKN2B (cyclin dependent kinase inhibitor 2B)
- TLX1 (T cell leukemia homeobox 1)
- SMUG1 (single-strand-selective monofunctional uracil-DNA glycosylase 1)
- MECOM (MDS1 and EVI1 complex locus)
- BCOR (BCL6 corepressor)
- ASPG (asparaginase)
- LMO2 (LIM domain only 2)
- CCR7 (C-C motif chemokine receptor 7)
- ALB (albumin)
- TCL1B (TCL1 family AKT coactivator B)
- PDGFRA (platelet derived growth factor receptor alpha)
- TCF7 (transcription factor 7)
- KMT2A (lysine methyltransferase 2A)
- MCM2 (minichromosome maintenance complex component 2)
- AGFG1 (ArfGAP with FG repeats 1)
- RUNX1 (RUNX family transcription factor 1)
- PMEL (premelanosome protein)
- BCL2 (BCL2 apoptosis regulator)
- CDKN2A (cyclin dependent kinase inhibitor 2A)
- LEF1 (lymphoid enhancer binding factor 1)
- CD274 (CD274 molecule)
- IL4 (interleukin 4)
- MSH2 (mutS homolog 2)
- TNFRSF8 (TNF receptor superfamily member 8)
- RTEL1 (regulator of telomere elongation helicase 1)
- CD79A (CD79a molecule)
- CDK2 (cyclin dependent kinase 2)
- FGFR1 (fibroblast growth factor receptor 1)
- NOTCH1 (notch receptor 1)
- CD47 (CD47 molecule)
- FLI1 (Fli-1 proto-oncogene, ETS transcription factor)
- MYC (MYC proto-oncogene, bHLH transcription factor)
- KRT7 (keratin 7)
- BCL6 (BCL6 transcription repressor)
- BECN1 (beclin 1)
- LMO1 (LIM domain only 1)
- IL2 (interleukin 2)
- TCL1A (TCL1 family AKT coactivator A)
- EWSR1 (EWS RNA binding protein 1)
- MPEG1 (macrophage expressed 1)
- CDT1 (chromatin licensing and DNA replication factor 1)
- BCR (BCR activator of RhoGEF and GTPase)
- MTHFR (methylenetetrahydrofolate reductase)
- FADD (Fas associated via death domain)
- SCLY (selenocysteine lyase)
- PICALM (phosphatidylinositol binding clathrin assembly protein)
- CIC (capicua transcriptional repressor)
- RPS27 (ribosomal protein S27)
- TTK (TTK protein kinase)
- CD99 (CD99 molecule (Xg blood group))
- ZNF521 (zinc finger protein 521)
- CCDC88C (coiled-coil and HOOK domain protein 88C)
- RAG1 (recombination activating 1)
- NFE2L3 (NFE2 like bZIP transcription factor 3)
- FAS (Fas cell surface death receptor)
- TP53 (tumor protein p53)
- CCND1 (cyclin D1)
- GADD45A (growth arrest and DNA damage inducible alpha)
- DDR2 (discoidin domain receptor tyrosine kinase 2)
- JAK2 (Janus kinase 2)
- STIL (STIL centriolar assembly protein)
